origin recognition complex
Homo sapiens, miEAA, miRPathDB GO Cellular component mature

microRNAs (4):
hsa-miR-100-5p hsa-miR-145-5p hsa-miR-5009-5p hsa-miR-8058
